Regulator (lncRNA or gene): CHROMR (cholesterol induced regulator of metabolism RNA)
Species: Homo sapiens
Database: LncTarD

Positively regulated targets (1):
- ABCA1 (ATP binding cassette subfamily A member 1): Coronary artery disease, metabolic process(+); PMID 31410392

Negatively regulated targets (4):
- MIR33A (microRNA 33a): Coronary artery disease, metabolic process(+); PMID 31410392
- MIR27B (microRNA 27b): Coronary artery disease, metabolic process(+); PMID 31410392
- miR-128: Coronary artery disease, metabolic process(+); PMID 31410392
- MIR33B (microRNA 33b): Coronary artery disease, metabolic process(+); PMID 31410392
